Set: MP:0000270 abnormal heart tube morphology
Species: Mus musculus
Database: Enrichr library MGI Mammalian Phenotype 2017
Set type: genes associated with a phenotype

Genes (29):
- Aldh1a2 (aldehyde dehydrogenase family 1, subfamily A2)
- Ccm2 (cerebral cavernous malformation 2)
- Csnk2a1 (casein kinase 2, alpha 1 polypeptide)
- Ctbp2 (C-terminal binding protein 2)
- Cxadr (coxsackie virus and adenovirus receptor)
- Fgf8 (fibroblast growth factor 8)
- Fgfr1 (fibroblast growth factor receptor 1)
- Furin (furin, paired basic amino acid cleaving enzyme)
- Gata4 (GATA binding protein 4)
- Gng5 (G protein subunit gamma 5)
- Grk2 (G protein-coupled receptor kinase 2)
- Hif1a (hypoxia inducible factor 1, alpha subunit)
- Hira (histone cell cycle regulator)
- Mesp1 (mesoderm posterior 1)
- Myl7 (myosin, light polypeptide 7, regulatory)
- Nkx2-5 (NK2 homeobox 5)
- Nr2f2 (nuclear receptor subfamily 2, group F, member 2)
- Ovol2 (ovo like zinc finger 2)
- Prkci (protein kinase C, iota)
- Ptprb (protein tyrosine phosphatase receptor type B)
- Rdh10 (retinol dehydrogenase 10 (all-trans))
- Slc8a1 (solute carrier family 8 (sodium/calcium exchanger), member 1)
- Smad2 (SMAD family member 2)
- Smad5 (SMAD family member 5)
- T (brachyury, T-box transcription factor T)
- Tbx20 (T-box 20)
- Tbx5 (T-box 5)
- Tmod1 (tropomodulin 1)
- Wdr35 (WD repeat domain 35)
